# DNA alkylation repair

Organism: Arabidopsis thaliana
Source: Gene Ontology annotations
Aspect: biological process
Evidence codes: IBA biological aspect of ancestor; IDA direct assay

The repair of alkylation damage in DNA, e.g. the removal of a non-physiological alkyl group from a nucleobase. This is usually mediated by DNA alkyltransferases.

Genes annotated directly (3):
- ALKBH2 (oxidoreductase, 2OG-Fe(II) oxygenase family protein): involved in, IDA PMID:22532610; IBA
- AT1G75230 (DNA glycosylase superfamily protein): involved in, IBA
- AT3G50880 (DNA glycosylase superfamily protein): involved in, IBA

Identifier: GO:0006307
Parent terms: is a DNA repair
